Organism: Homo sapiens
Source: Enrichr library PFOCR Pathways 2023
Set type: genes read from a pathway figure of a published paper
Resource: https://pfocr.wikipathways.org/

Genes (13):
- ASB1 (ankyrin repeat and SOCS box containing 1)
- BMP4 (bone morphogenetic protein 4)
- CCNI (cyclin I)
- CDC42 (cell division cycle 42)
- EGFR (epidermal growth factor receptor)
- LRP1 (LDL receptor related protein 1)
- LRP2 (LDL receptor related protein 2)
- LRP3 (LDL receptor related protein 3)
- LRP4 (LDL receptor related protein 4)
- LRP5 (LDL receptor related protein 5)
- LRP6 (LDL receptor related protein 6)
- RAF1 (Raf-1 proto-oncogene, serine/threonine kinase)
- SRC (SRC proto-oncogene, non-receptor tyrosine kinase)

Set: PMC3989895 F2
Study: PMC3989895
